alpha thalassemia-X-linked intellectual disability syndrome
Homo sapiens, Alliance of Genome Resources disease annotations

A syndrome characterized by a variable phenotype including distinctive craniofacial features, genital anomalies, hypotonia, and mild-to-profound developmental delay or intellectual disability, and alpha thalassemia that has material basis in mutation in the ATRX gene on Xq21.

Identifier: DOID:0110030
Synonyms: alpha-thalassemia/intellectual disability syndrome; alpha-thalassemia-mental retardation syndrome, nondeletion type; alpha-thalassemia mental retardation syndrome, non deletion type, X-linked; alpha-thalassemia-mental retardation syndrome, nondeletion type, X-linked; alpha-thalassemia-mental retardation, X-linked; Alpha-thalassemia X-linked mental retardation syndrome
Parent terms: is a X-linked dominant disease; is a alpha thalassemia; is a syndrome; is a X-Linked Intellectual Developmental Disorders
Evidence codes: IAGP association of genotype and phenotype; IEA electronic annotation

Associated genes (1):
- ATRX (ATRX chromatin remodeler): implicated, IAGP PMID:24805811; IAGP PMID:24327140; IAGP PMID:24289169; 1 more | implicated via orthology, IEA based on Atrx (Mmu), atrx (Dre)
